# WAY-354064

Organism: Homo sapiens
Source: Probes & Drugs

Targets (13):
- MAPT (microtubule associated protein tau): biochemical pActivity 4.9
- OPRK1 (opioid receptor kappa 1): biochemical pActivity 5.08
- LMNA (lamin A/C): biochemical pActivity 4.9
- AGTR1 (angiotensin II receptor type 1): biochemical pActivity 5.02
- KMT2A (lysine methyltransferase 2A): biochemical pActivity 4.85
- RORC (RAR related orphan receptor C): biochemical pActivity 6.18
- RAB9A (RAB9A, member RAS oncogene family): biochemical pActivity 7.0
- PHKA2 (phosphorylase kinase regulatory subunit alpha 2): biochemical pActivity 4.95
- HTT (huntingtin): biochemical pActivity 5.25
- ALDH1A1 (aldehyde dehydrogenase 1 family member A1): biochemical pActivity 5.0
- NPC1 (NPC intracellular cholesterol transporter 1): biochemical pActivity 6.95
- MEN1 (menin 1): biochemical pActivity 4.85
- SMN1 (survival of motor neuron 1, telomeric): biochemical pActivity 5.55
